Organism: Macaca mulatta
Source: Gene Ontology annotations
Aspect: molecular function
Evidence codes: IEA electronic annotation

Genes annotated directly (3):
- AGMAT (agmatinase (putative)): enables, IEA
- ARG1 (arginase 1): enables, IEA
- ARG2 (arginase 2): enables, IEA

Further genes annotated to more specific terms (6):
- ALLC (allantoicase)
- DDAH1 (dimethylarginine dimethylaminohydrolase 1)
- PADI1 (peptidyl arginine deiminase 1)
- PADI2 (peptidyl arginine deiminase 2)
- PADI3 (peptidyl arginine deiminase 3)
- PADI4 (peptidyl arginine deiminase 4)

GO term: hydrolase activity, acting on carbon-nitrogen (but not peptide) bonds, in linear amidines
Catalysis of the hydrolysis of any non-peptide carbon-nitrogen bond in a linear amidine, a compound of the form R-C(=NH)-NH2.
Identifier: GO:0016813
Parent terms: is a hydrolase activity, acting on carbon-nitrogen (but not peptide) bonds
Child terms with annotated genes: allantoicase activity (1); arginase activity (3); protein-arginine deiminase activity (4); dimethylargininase activity (1); guanidinobutyrase activity (1); guanidinopropionase activity (1)
